Human papillomavirus type 53 early protein (gene: E6)
Homo sapiens, Enrichr library Virus-Host PPI P-HIPSTer 2020

Set type: human proteins that interact, or are predicted to interact, with a virus or viral protein
Resource: http://phipster.org/

Genes (13):
- YWHAZ (tyrosine 3-monooxygenase/tryptophan 5-monooxygenase activation protein zeta)
- STAT3 (signal transducer and activator of transcription 3)
- YWHAB (tyrosine 3-monooxygenase/tryptophan 5-monooxygenase activation protein beta)
- YWHAG (tyrosine 3-monooxygenase/tryptophan 5-monooxygenase activation protein gamma)
- YWHAQ (tyrosine 3-monooxygenase/tryptophan 5-monooxygenase activation protein theta)
- YWHAE (tyrosine 3-monooxygenase/tryptophan 5-monooxygenase activation protein epsilon)
- CTNNB1 (catenin beta 1)
- STAT1 (signal transducer and activator of transcription 1)
- SFN (stratifin)
- YWHAH (tyrosine 3-monooxygenase/tryptophan 5-monooxygenase activation protein eta)
- GRB2 (growth factor receptor bound protein 2)
- SRC (SRC proto-oncogene, non-receptor tyrosine kinase)
- BAG3 (BAG cochaperone 3)
